ergosterol O-acyltransferase activity
Aspergillus nidulans FGSC A4, Gene Ontology annotations

Catalysis of the reaction: acyl-CoA + ergosterol = CoA + ergosterol ester.

Identifier: GO:0034737
Parent terms: is a sterol O-acyltransferase activity
Aspect: molecular function
Evidence codes: IBA biological aspect of ancestor

Genes annotated directly (1):
- ANIA_04208 (putative sterol o-acyltransferase (APE2)): enables, IBA
